Regulator: Sos2 (SOS Ras/Rho guanine nucleotide exchange factor 2)
Species: Mus musculus
Database: RegNetwork

Targets (12):
Spry3, Ccnd2, Spry1, Ccnd3, Spred3, Spry2, Spry4, Myc, Spred1, Bcl2l1, Ccnd1, Spred2
